Organism: Danio rerio
Source: ZFIN single-gene phenotypes, by affected structure or process
Aspect: zebrafish anatomy

Genes whose perturbation gives this phenotype (8):
- hnf1ba (HNF1 homeobox Ba): (closed) hnf1ba<s917/s917> ZDB-PUB-080519-1; (decreased functionality) hnf1ba<s917/s917> ZDB-PUB-080519-1
- elk: (closed) elk<s919/s919> ZDB-PUB-080519-1; (decreased functionality) elk<s919/s919> ZDB-PUB-080519-1
- bue: (closed) bue<s885/s885> ZDB-PUB-080519-1; (decreased functionality) bue<s885/s885> ZDB-PUB-080519-1
- popdc1 (popeye domain cAMP effector 1): (decreased functionality) popdc1<icl1/icl1> (AB) ZDB-PUB-151208-1; (decreased functionality) AB + MO3-popdc1 + MO4-popdc1 ZDB-PUB-151208-1
- ddl: (closed) ddl<s563/s563> ZDB-PUB-080519-1; (decreased functionality) ddl<s563/s563> ZDB-PUB-080519-1; (closed) ddl<s275/s275> ZDB-PUB-080519-1; 1 more
- atp1a1a.1 (ATPase Na+/K+ transporting subunit alpha 1a, tandem duplicate 1): (closed) atp1a1a.1<s646/s646> ZDB-PUB-080519-1; (decreased functionality) atp1a1a.1<s646/s646> ZDB-PUB-080519-1
- mbz: (decreased functionality) mbz<s466/s466> ZDB-PUB-080519-1; (closed) mbz<s466/s466> ZDB-PUB-080519-1
- dlst (dihydrolipoamide S-succinyltransferase): (decreased functionality) dlst<t21498/t21498> ZDB-PUB-150224-21

Phenotype: atrioventricular node
The portion of tissue in the atrioventricular canal that slows impulse propagation between the atrium and cardiac ventricle.
Identifier: ZFA:0005070
Synonyms: AV node
Parent terms: is a anatomical entity; is a portion of tissue; part of atrioventricular canal; part of cardiac conduction system
